# BHLHE40 (basic helix-loop-helix family member e40)

Organism: Homo sapiens
Source: ChIP-Atlas target genes
Method: ChIP-seq peaks within 1 kb of the transcription start site, averaged over public experiments; at most 1,000 genes are listed

Genes ranked by mean peak score (1000):
IFT38 SCAP BNIP3 SNRPE LDAH CCDC86 SENP8 MYO9A DPY19L3 NEMP1 LARP1 MRPL45 EMC2 RPF2 ZNF669 ZCWPW1 MEPCE ERLIN2 SLC25A26 MAPK6 TBCEL-TECTA TBCEL SRP54 TBC1D15 DDX18
ABCF1 SAE1 WASHC2C RRAGC OSER1 YWHAQ STMN1 ZNF263 ERLIN1 EPB41L4B DENR MRPS18C HELQ GMFB LONP1 CATSPERD PSME3 HIF1A USP3 ZNF292 LAMP1 NMRAL1 HMOX2 CAMK2D AP5Z1
EIF5A2 ACAD9 WDR62 THAP8 EIF4A1 PES1 MIEN1 MCRIP1 FAM168B RAD9A HSF2 RAD23A PUM2 PGRMC2 ATXN2 U2SURP SLC35A5 ATG3 LRRC37A3 SRFBP1 ZC3H4 WASHC2A TSTD2 NCBP1 RAB21
HPF1 GET4 YARS1 S100PBP IQCH AAGAB DHODH CNOT6 PAK1IP1 C6orf52 MEA1 KLHDC3 LSM14B MRPS15 JMY KLHL12 UQCC6 NOP14 GRK4 NAT10 AOPEP PRRC2C ZNF526 DEDD2 SLC25A36
LAMTOR1 ARHGDIA TMEM116 ERP29 CMTR2 EIF4A3 TPD52L2 SYNRG CRY2 FOXRED2 WASHC4 CHAMP1 TCFL5 CCDC126 EIF3H TOMM20 BAX BPTF TENT5B PDPR POR YTHDF1 IP6K1 ITFG2 POLG
MICU1 CUTA NUFIP1 GPALPP1 MEX3D ANKRD12 SYMPK ARGLU1 PET117 KAT14 SKIC3 ARSK ULK4 DFFA KAT5 PARK7 PLD3 C19orf47 REXO4 LRRC37B ATP6V1H MRPL37 CYB5R5 ARL2 ASPSCR1
WDR6 AMZ2 UQCC2 MED28 TBC1D13 PSMD9 HPD NT5C VPS26A FOXA3 CACUL1 CREBRF UVRAG CLN3 SPPL3 AKIRIN1 UVSSA DCK ABCA3 SLC35E2A UIMC1 DVL2 BSG LRRC58 DDX39A
PIP4P1 NR6A1 SLBP PRKDC MCM4 TRPM3 COPS7B USP6NL AATF RAB7A YPEL5 DNMT1 TBC1D30 GNS PHB1 LTV1 TMEM38A SMIM7 RIMOC1 FAM185A ADSL SOX12 RABEP1 ERI1 HPS5
GTF2H1 PLEKHG2 HS1BP3 ZBTB40 RAB29 USP36 DPP9 BROX AIDA UFSP2 COQ8A WDR54 C2orf81 PHF5A ACO2 TAF9 RAD17 CDK4 AK6 LRRC56 CDK5R1 KLF11 TRAPPC8 SLC35E2B NFX1
WWP2 DHDDS MYO9B HAUS8 IRGM EZH1 NFXL1 GNB2 UBE2Q1 DGAT2 LIN54 ARFGEF2 UBE2D3 CISD2 ZNF84 PDCD6IP SMG1 OGA TNPO2 TRPM7 RNMT MIMS1 MTCH2 TBC1D5 SLC36A1
MFSD1 NUP50 MTRNR2L2 MYO18A LZTFL1 ZNRF2 MPV17 MLLT1 LAMTOR4 TBCB POLR2I HMGN2 HNRNPDL ENOPH1 HES1 MLH1 EPM2AIP1 SNX2 TEX10 ZNF260 PER2 NAPA GNA13 YTHDC1 PKNOX1
PLD6 SPRING1 RNFT2 MTCH1 DOHH HDAC4 RFESD NPTN GUF1 GZF1 SACK1G USP28 CD164 PRDX2 PHKG2 YIPF5 KCTD16 HEXA SLC38A7 PRMT3 MAPKAPK5 SPAG9 ANKRD13A PRMT2IP ATP6V1C1
CANX SURF6 NAMPT CISD1 EIF2S1 ATP6V1D PRKCI SUGP2 ARMC6 ILF3 PIKFYVE ZNF124 RSAD1 VMP1 TRMO PTRH2 RARA ZNF296 SEC24A GEMIN7 ZNF367 SPATA9 RHOBTB3 SNAP29 PI4KA
ZBTB35 ALG1 AMDHD2 ADAMTS6 CD55 CDH15 CIMAP3 CYB561 TPRA1 GET3 SUB1 TAF15 AHCYL2 RPS28 NDUFA7 HMGCS1 KHK PHRF1 TENT2 CDON GPR108 BLOC1S1 HPS1 FAM117B G6PC3
NRSN2 RCCD1 SNIP1 RETREG2 CNPPD1 RAD50 ATG101 NDUFAF5 ESF1 PFDN4 MCOLN1 UBAP2L LTAP1 ZC3H11A UBE2B CDKL3 CCDC107 USP32 ESYT1 ZBTB21 UBE2S CASC3 RPL27 NDST2 DYRK1A
NAGLU ZC3H6 BOD1 RRN3 SIK3 MTHFR CLCN6 EED SNX13 RPL35 ARPC5L WDR26 SERF2 FANCI TBC1D17 AKT1S1 AP2A2 CENPE CEP63 ANAPC13 CDIPT NEURL2 CTSA TARDBP WDSUB1
HIBADH CAPN7 SF3B1 VPS26C RMND5B CLTC DCTN4 PNN CACYBP CDKN1B TSR3 GNPTG TSLIG1 RBBP4 MRPS24 RNASEK GOLGA8A KDM4C QSOX2 SIRT1 TBL1X ZFTRAF1 B3GAT2 ING1 CSTF1
AURKA RASSF1 C17orf75 CREM IPO4 ARHGAP12 UROS BCCIP TET3 ADK HSPBAP1 PLEKHF2 DNAJC16 RPL19 RHBDD3 EWSR1 IGF2BP3 PRR19 PAFAH1B3 NR1D2 NKIRAS1 LSS USP15 SEPHS2 FUS
MAPK1 SPNS1 NTMT1 NRBF2 ING5 PLIN2 TMEM181 MTMR14 SLC25A32 DCAF13 H2AZ1 DLX2 SLC25A38 PIK3R3 LRP2BP ANKRD37 PDHB HNRNPF PTOV1 LRPPRC SLC35H1 CSNK2A1 MVB12A STX4 TADA3
ARPC4-TTLL3 ARPC4 BCAS3 UTP11 UQCRC2 TCP11L2 ZNF778 THAP6 CFAP20 METTL26 CCDC32 RNF115 POLR3C SCD PSIP1 FUBP3 SIL1 PTPN23 HABP4 PAFAH2 RAB39A CITED2 MARCHF8 STAT6 MC1R
MOCS3 MEX3C DPM1 EGLN2 IBA57 VPS33A ALDH4A1 HSDL1 DNAAF1 PTP4A2 HDAC1 ABCB6 PPIA PIP4K2B FLCN KIFC1 NR1D1 PPIB IRF2 TRAPPC2L GALNS FNDC3A MARS2 GTF2B HNRNPH2
TIGD5 EEF1D GAS2L3 STT3A ISG20 PIAS4 CENPM SH2D5 PDXDC1 DRC8 CHMP4A FAM227A CBY1 RALGDS MTRNR2L8 THNSL1 PDXP VAC14 UQCRQ GDF9 C15orf61 PRCP DDIAS RNF44 MRPS11
MRPL46 GNPDA1 PPP5D1P CALM3 MRPL28 NOC4L DDX51 SEC14L1 ATP8A1 IFI30 CUL5 TEN1 ACOX1 UFD1 CDC45 PHLPP1 MBTD1 EXOSC5 BCKDHA PUS7 FBXO33 CEMP1 KLF15 TFB1M PPP1R37
GM2A SOCS2 ADISSP PPFIA4 TXNL1 FNIP1 PTDSS1 MTERF3 FCHSD2 BHLHE40 MTMR12 AKAP10 SMNDC1 WASL SLC2A13 TEF SRRM1 CENPN GGA2 PACC1 CFDP1 STX10 IER2 TNKS2 JMJD1C
PRR3 PHF3 HNRNPD GNL1 ZC3H18 ARRDC4 COX14 CD2BP2 SETD5 NOL8 CENPP SUPT16H MBLAC1 DTD1 DNAJC3 ZDHHC23 NSD3 HGH1 XPNPEP3 ST13 SETDB1 CFAP418 ATP6V0D1 TRIB3 MRPS18B
MCUR1 LOC114841035 FKBP2 USP9X RPAIN NUP88 HACL2 CNPY3 POLD1 YBX1 DNM2 CCDC24 SLC60A2 GTF2H3 EIF2B1 UBTD1 MMS19 SLC68A1 ZNF219 TM2D3 UQCRH SSNA1 LRRC41 ANAPC2 WDR89
ATL2 MORC2 SLC33A1 CCNT1 GTF3A NOCT CCNL1 INKA2 DDX20 ZNF335 INPP5B USP31 POLE4 PNO1 NUP188 DOLK CRY1 VMAC NDUFA11 TNFAIP3 CYP20A1 H2BC8 H2AC8 HAPSTR1 CELSR3
FRAT2 SLC25A37 USP20 PFKFB4 C9orf78 LTBR RBM28 ZNF782 COPS5 RIF1 GABARAP COX7A2 CDV3 SPG21 UTP18 SMAD2 RAB4A IGF2R BAG2 SLC35B2 PTCD3 POLR1A CDK7 UCP2 NISCH
HDAC2 YY1AP1 DAP3 MYL12A HSPH1 GAA RAB3GAP2 BRAT1 PATZ1 SUPV3L1 HES4 ATXN1L RNF220 SDHAF3 ANKHD1-EIF4EBP3 ANKHD1 SLMAP SLC16A1 PDS5A HDHD5 CLK3 NOC3L GIPC1 E2F4 ATF7-NPFF
ATF7 HPS3 MAPK8 GALK2 OSBPL8 UCKL1 WDR81 DOT1L ZNF300 SGO1 DDX10 INO80C ACBD5 PKN2 BZW2 ANKMY2 SLC25A33 IFT52 BCL6 TADA1 WASF2 TRMT61A RGPD2 RGPD1 ARAF
TMEM87B FOS GTPBP6 TOM1 ZBTB10 UBAP2 CCNYL1 CPEB2 RPL22 AP3S1 AVPI1 IFT56 FRAT1 C21orf91 BLVRB DYRK1B DIAPH1 MACROD1 PPP1R13L POLR1G SELENOW EIF3B CRLF3 STARD7 ATP6V1G1
FAM53C CDC25C ZFAND3 KLLN PEX39 XPO6 THOC2 PEPD SLC25A51 RPS6KA4 KCNAB2 DAZAP1 ATP7A UCHL3 FNBP1 COMMD6 SYNCRIP PPP4R3B CXXC5 RPN2 NR2F2 MROH8 MBD1 METTL25B ISG20L2
LSG1 SLC31A1 FKBP15 TMEM260 USP4 PTCD2 MRPS27 JADE2 C2 DISP3 SMARCAL1 PAXIP1 ASAH1 ZNF512 ZDHHC13 MIGA2 MAT2B BAHCC1 BNIP1 LNPK MAGED2 TTC7A MCFD2 RNF146 SRBD1
KCTD2 ATP5PD SREK1IP1 CWC27 LRRC61 ACTR3C ZC3H10 OXR1 METTL23 JMJD6 STK35 NUDT9 RAB11FIP1 TBX10 DHRS13 CCDC43 CCT5 ATPSCKMT LATS2 VTA1 NMBR POLR1D LNX2 HHIPL1 CCDC85C
HYAL2 EPC1 ZBTB7B SIKE1 KPNA2 SIRT4 MAX EIF4B PMVK RBBP6 LUC7L2 FMC1-LUC7L2 FMC1 SYVN1 STX16 MCM2 ZFP91 XYLB KIDINS220 SMPD1 GHDC HSPA4 PPOX TMEM185B LPXN
RAB28 NREP MRPL27 EME1 STX12 SLC25A6 KIAA0513 SOD2 SLC33A2 DACT3 UBE2R2 MGRN1 CLCN7 SMC3 PRMT1 STX6 EEF2K DENND6A OSGEP APEX1 ZSCAN9 IMP3 SYT5 FDX2 FAF1
AFG3L2 LMAN2L IFT140 USP24 TRIM44 SLC26A11 SGSH ZNF507 PKD1 WRAP53 TP53 NPC2 ISCA2 PICALM NBR1 DIP2B PIAS2 KATNAL2 HLF B2M COMTD1 NUDCD3 MRPS34 EME2 HSF4
RAB5A EFHB YEATS2 UBA52 TMED10 PCYT2 FOXJ3 PRPF3 MAT2A TSLIG3C FAM174C CDIP1 NRF1 NAGPA SUPT5H THAP7 MCCC2 RPP25 CC2D1B ZNF26 MFSD8 ABHD18 EIF4H LMBR1L NCBP2AS2
NCBP2 TIGD6 PRKCSH HMGXB3 ODAD3 B3GALNT2 AFF4 SFT2D3 E2F3 SS18 GBE1 SRSF2 MFSD11 NDUFA6 VPS13C ETFA UBN1 MRFAP1 GLYR1 LIN52 ALDH6A1 RC3H2 RNF103-CHMP3 RMND5A ANKRD50
SLC4A2 UBXN11 REV3L PDP1 ABHD6 NDUFB1 CPSF2 PALB2 DCTN5 HINFP CCDC88A HUS1 TUBB4B AFG1L SPHK1 CUL2 TANC2 TNK2 AIRIM PPP1R11 NAPRT ATG16L2 ZDHHC5 RHOBTB1 ASH1L
